Vitamin B6 Metabolism
Homo sapiens, PathWhiz, Enrichment Map gene sets

Identifier: PW000053

Genes (5):
- PNPO (pyridoxamine 5'-phosphate oxidase)
- PDXP (pyridoxal phosphatase)
- AOX1 (aldehyde oxidase 1)
- PDXK (pyridoxal kinase)
- ALPL (alkaline phosphatase, biomineralization associated)
